microRNA set: mir-1206
Organism: Homo sapiens
Source: miEAA, miRBase Family precursor

microRNAs (1):
- hsa-mir-1206
